Organism: Homo sapiens
Source: Enrichr library BioPlex 2017
Set type: proteins that physically interact with the named protein or belong to its complex
Resource: http://bioplex.hms.harvard.edu/

Genes (17):
DDX31 FRMD1 SIRPG DDX19B HBM CCDC148 FN3KRP ZNF250 DHX30 SNX27 PRAP1 ICE2 APCDD1 POLL PIGA TMEM237 CDK15

Gene set: LTF
